CCDC74B (Homo sapiens): relations recorded in curated interaction databases

CCDC74B interacts with ABI2 (IntAct/BioGRID) [PMID 32296183]; ADRM1 (IntAct/BioGRID) [PMID 26186194, 28514442, 33961781]; BANP (IntAct/BioGRID) [PMID 32296183]; BTBD1 (IntAct/BioGRID) [PMID 28514442]; CCDC74A (BioGRID) [PMID 33961781]; HENMT1 (IntAct/BioGRID) [PMID 32296183]; KDM1A (IntAct/BioGRID) [PMID 23455924]; LMO3 (IntAct) [PMID 32814053]; MLH1 (IntAct/BioGRID) [PMID 32296183]; PRKCA (IntAct) [PMID 32814053]; PSMC1 (IntAct/BioGRID) [PMID 26186194, 28514442, 33961781]; PSMC2 (IntAct/BioGRID) [PMID 26186194, 28514442, 33961781]; PSMC3 (IntAct/BioGRID) [PMID 26186194, 28514442, 33961781]; PSMC4 (IntAct/BioGRID) [PMID 26186194, 28514442, 33961781]; PSMC5 (IntAct/BioGRID) [PMID 26186194, 28514442, 33961781]; PSMC6 (IntAct/BioGRID) [PMID 26186194, 28514442, 33961781]; PSMD1 (IntAct/BioGRID) [PMID 26186194, 28514442, 33961781]; PSMD10 (IntAct/BioGRID) [PMID 26186194, 28514442, 33961781]; PSMD11 (IntAct/BioGRID) [PMID 26186194, 28514442, 33961781]; PSMD12 (IntAct/BioGRID) [PMID 26186194, 28514442, 33961781]; PSMD13 (IntAct/BioGRID) [PMID 26186194, 28514442, 33961781]; PSMD14 (IntAct/BioGRID) [PMID 26186194, 28514442, 33961781]; PSMD2 (IntAct/BioGRID) [PMID 26186194, 28514442, 33961781]; PSMD3 (IntAct/BioGRID) [PMID 26186194, 28514442, 33961781]; PSMD4 (IntAct/BioGRID) [PMID 26186194, 28514442, 33961781].
CCDC74B interacts with PSMD6 (IntAct/BioGRID) [PMID 26186194, 28514442, 33961781]; PSMD7 (IntAct/BioGRID) [PMID 26186194, 28514442, 33961781]; PSMD8 (IntAct/BioGRID) [PMID 26186194, 28514442, 33961781]; RGPD5 (BioGRID) [PMID 26186194, 33961781]; RGPD6 (BioGRID) [PMID 26186194, 33961781]; SCNM1 (IntAct/BioGRID) [PMID 32296183]; SETDB1 (IntAct) [PMID 32814053]; THNSL1 (IntAct/BioGRID) [PMID 26186194, 28514442, 33961781]; UBASH3B (IntAct/BioGRID) [PMID 32296183]; UCHL5 (IntAct/BioGRID) [PMID 26186194, 28514442, 33961781]; YWHAG (IntAct) [PMID 32814053].